Relations of Homo sapiens ITGB6 in MSigDB transcription factor motif sets, through Pathway Commons

ITGB6 has its expression controlled by ESRRA; FOXC1; FOXJ1; LEF1; MEIS1; NFE2L1; SRF; TCF3; TCF4; ZEB1.